Organism: Saccharomyces cerevisiae S288C
Source: Gene Ontology annotations
Aspect: biological process
Evidence codes: IBA biological aspect of ancestor; IEA electronic annotation; IGI genetic interaction; IMP mutant phenotype

Genes annotated directly (12):
- MYO1 (myosin 1): involved in, IMP (part of mitotic cytokinesis) PMID:21173112; IMP PMID:9732290
- PFY1 (profilin): involved in, IMP PMID:12419188
- BNR1 (formin BNR1): involved in, IGI with BNI1 PMID:12419188; IBA; IEA
- IQG1 (Iqg1p): involved in, IMP PMID:11082046; IMP PMID:21173112
- TPM1 (tropomyosin TPM1): involved in, IGI with TPM2 PMID:12419188
- CDC12 (septin CDC12): involved in, IMP PMID:9864366
- TPM2 (tropomyosin TPM2): involved in, IGI with TPM1 PMID:12419188
- HOF1 (formin-binding protein HOF1): involved in, IGI with RVS167 PMID:23469085; IMP PMID:23469085
- SHS1 (septin SHS1): involved in, IMP PMID:17603111
- BNI1 (formin BNI1): involved in, IGI with BNR1 PMID:12419188; IBA; IEA
- MLC1 (Mlc1p): involved in, IBA; IEA
- RVS167 (amphiphysin): involved in, IGI with HOF1 PMID:23469085; IMP PMID:23469085

GO term: mitotic actomyosin contractile ring assembly
Any actomyosin contractile ring assembly that is involved in mitotic cytokinesis.
Identifier: GO:1903475
Synonyms: actomyosin contractile ring assembly involved in cytokinesis after mitosis; contractile ring assembly involved in mitotic cytokinesis; cytokinesis, actomyosin contractile ring assembly involved in mitotic cytokinesis
Parent terms: is a actomyosin contractile ring assembly; is a assembly of actomyosin apparatus involved in mitotic cytokinesis
Child terms with annotated genes: protein localization to cell division site involved in mitotic actomyosin contractile ring assembly (1); mitotic actomyosin contractile ring assembly actin filament organization (1)
